Gene list: PMC4407272-elife06857s002.xlsx-501M BRG1-MITF ComDown-List-Ensembl Gene Id MITF
Species: Homo sapiens
Database: Enrichr library Rummagene transcription factors
Study: PMC4407272
Set type: gene sets mined from supplementary tables of open-access papers
Resource: https://rummagene.com/

Genes (308):
ABCA9, ABHD12B, ACSL3, ADAMTS4, ADD2, AIM2, AMHR2, ANKRD44, ANLN, APC, APOBEC3B, APOBEC3D, APOBEC3F, APOBEC3G, APOBEC3H, APOC1, APOE, APOLD1, AQP2, AQP5, AQP6, ARHGAP28, ARHGAP31, ARHGEF39, ASIP,
ASPM, ATP10A, ATP1A3, ATP2B3, AURKA, B3GALT1, BCAN, BCL2A1, BCOR, BHLHE41, BIRC7, BLTP3A, BNIP3L, BTBD10, C1R, C1S, CACNA1D, CACNA1H, CAMK1G, CAMKK1, CAPN3, CAVIN4, CBR3, CCDC171, CCDC78,
CCND1, CDK2, CEACAM1, CEACAM5, CEACAM6, CEACAM7, CENPF, CENPU, CEP128, CEP97, CFAP45, CFAP61, CHCHD6, CHGA, CHRNA3, CIT, CKAP2L, CNIH3, CNTFR, COL19A1, COL6A2, CSPG4, CTSL, CTSV, CYGB,
CYP19A1, DCT, DDI2, DENND2D, DMXL2, DNER, DOCK10, DPEP1, DTNB, E2F8, ECM1, EGR2, EGR3, ELFN2, ENO2, ERBB3, ERCC6L, ERFE, ETS1, FADS1, FAM174B, FARP2, FASTKD2, FCGR2A, FCGR2B,
FCGR2C, FEN1, FRMD4B, FSTL1, FSTL4, GABRP, GALNT12, GALNT2, GALNT3, GAPDHS, GAS7, GATA4, GBA1, GBGT1, GDPD5, GEM, GHR, GPC4, GPC5, GPD2, GRK3, GYPC, HAGHL, HAS2, HASPIN,
HEG1, HELZ, HIPK2, HJURP, HMMR, HPCAL4, HSPA12A, IL1RAP, INCENP, INKA1, ISG20, ITGA7, ITGAX, ITGBL1, ITK, JAG1, JAKMIP2, KCNAB2, KCNIP2, KCNU1, KIF4A, KIF4B, KLHL6, KNL1, LAMC3,
LDB3, LGALS1, LPL, LRAT, LRCH1, LRRC4B, LRRN4CL, MAST4, MCM6, MDGA1, MEIS2, MET, MFAP2, MINDY2, MITF, MKI67, MNDA, MORC1, MPZ, MRPS28, MYH10, MYLK3, MYO1E, NAP1L5, NAV1,
NCAPH, NEMP2, NFIB, NKAIN4, NR5A2, NRG3, NTS, NUCKS1, ONECUT1, OPN5, OSBPL10, P2RX7, PALD1, PBRM1, PCSK9, PDE3B, PER3, PERM1, PGBD5, PHYHIP, PI15, PKLR, PLCB2, PLCL1, PLP1,
PLSCR1, PLXNA2, PODN, POLQ, PPARGC1A, PPARGC1B, PPEF1, PPFIA4, PPFIBP2, PPP1R3B, PPY, PRDM7, PRDM9, PRICKLE3, PRLR, PROCR, PRSS33, PSG1, PSG3, PSG4, PSG6, PSG7, PSG8, PSG9, PTGDS,
PTPN3, PYHIN1, RAB27A, RAD51AP1, RAPGEF5, RASA3, RBPMS2, RDH8, RFPL1, RFPL2, RFPL3, RFPL4A, RFPL4AL1, RGS17, RGS20, RGS7, RHEBL1, RORB, RPA1, RPS6KA5, S100A1, S100A16, SACK1G, SCN5A, SEL1L3,
SELENBP1, SEMA6A, SEMA7A, SEPTIN9, SH3PXD2B, SHTN1, SIPA1L2, SLC25A48, SLC37A2, SLC39A11, SLC43A3, SLC5A10, SLC5A4, SLC7A2, SNAI2, SNCB, SOX6, SOX8, SPESP1, ST6GAL1, STAC, STARD10, STOM, STON1, STON1-GTF2A1L,
SULT1C2, SWAP70, SYP, SYT5, TAOK3, TDRD3, TENT5C, TEX30, TFEB, TGFB2, TLCD4, TMCC3, TMEM135, TMEM255A, TMX4, TNS1, TNS2, TNS3, TP53I11, TPCN2, TRIM63, TRPM1, TTC39B, TTYH2, UCN2,
UCP2, VGF, YPEL4, ZC3H11A, ZC3H11B, ZFYVE16, ZNF438, ZPLD1
